Rod photoreceptor precursor cell, Retina
Mus musculus, CellMarker 2.0

Papers: Subretinal transplantation of MACS purified photoreceptor precursor cells into the adult mouse retina. Journal of visualized experiments : JoVE 2014 (PMID 24638161)
Tissue: Retina
Condition: normal

Marker genes (1):
- Nt5e (5' nucleotidase, ecto): reported as CD73; experiment (PMID 24638161)
